CAC codon-amino acid adaptor activity
Nakaseomyces glabratus CBS 138, Gene Ontology annotations

A triplet codon-amino acid adaptor activity that recognizes a CAC codon.

Identifier: GO:0033426
Parent terms: is a triplet codon-amino acid adaptor activity
Aspect: molecular function
Evidence codes: ISM sequence model; ISO sequence orthology

Genes annotated directly (7):
- tH(GUG)4 (tRNA-His): enables, ISM PMID:9023104
- tH(GUG)7mt: enables, ISM PMID:9023104; ISO PMID:12527359
- tH(GUG)3 (tRNA-His): enables, ISM PMID:9023104
- tH(GUG)1 (tRNA-His): enables, ISM PMID:9023104
- tH(GUG)5 (tRNA-His): enables, ISM PMID:9023104
- tH(GUG)2 (tRNA-His): enables, ISM PMID:9023104
- tH(GUG)6 (tRNA-His): enables, ISM PMID:9023104
